# pontocerebellar hypoplasia type 8

Organism: Homo sapiens
Source: GenCC gene-disease validity submissions

Genes (1):
- CHMP1A (charged multivesicular body protein 1A): strong (autosomal recessive, Labcorp Genetics (formerly Invitae)) PMID:2302333 PMID:9300017; supportive (autosomal recessive, Orphanet) PMID:23023333; strong (autosomal recessive, G2P) PMID:23023333

Identifier: MONDO:0013990
